GO term: replicative senescence
Species: Sus scrofa
Database: Gene Ontology annotations
Description: The process by which normal somatic cells reach an irreversible stage of cell cycle arrest following multiple rounds of replication; this end stage is associated with marked changes in gene expression and function. This is a natural barrier to unlimited proliferation of somatic cells, and is believed to be contolled by telomere shortening.
Identifier: GO:0090399
Parent terms: is a cell cycle process
Aspect: biological process
Evidence codes: IEA electronic annotation; ISS sequence or structural similarity

Genes annotated directly (2):
- SERPINE1 (serpin family E member 1): involved in, IEA; ISS
- ROMO1 (reactive oxygen species modulator 1): involved in, IEA; ISS

Genes annotated directly: involved in, IEA (7):
- ATR (ATR serine/threonine kinase)
- ATM (ATM serine/threonine kinase)
- PLA2R1 (phospholipase A2 receptor 1)
- CDKN2A (cyclin dependent kinase inhibitor 2A)
- TERT (telomerase reverse transcriptase)
- WNT16 (Wnt family member 16)
- CDKN1A (cyclin dependent kinase inhibitor 1A)
